# Chromosome 20

Organism: Gallus gallus
Source: miEAA, miRBase Chromosomes precursor

microRNAs (26):
- gga-mir-12244
- gga-mir-6664
- gga-mir-1687
- gga-mir-1746
- gga-mir-133a-2
- gga-mir-1798
- gga-mir-1a-1
- gga-mir-1614
- gga-mir-6677
- gga-mir-1558
- gga-mir-6674
- gga-mir-6567
- gga-mir-6681
- gga-mir-124a-2
- gga-mir-499
- gga-mir-6597
- gga-mir-7453
- gga-mir-12245
- gga-mir-12243
- gga-mir-1388a
- gga-mir-1648
- gga-mir-12242
- gga-mir-6564
- gga-mir-1453
- gga-mir-1388b
- gga-mir-1773
